Gene set: PMC2234434__F3
Species: Homo sapiens
Database: Harmonizome dataset PFOCR Pathway Figure Associations 2023
Description: Genes involved in apoptotic pathways were altered in type II cells isolated from Stat3Δ/Δ mice (Pathway Figure Optical Character Recognition, )
Study: PMC2234434
Link: https://pfocr.wikipathways.org/figures/PMC2234434__F3.html
Set type: pathway

Genes (13):
- APP (amyloid beta precursor protein)
- ATF2 (activating transcription factor 2)
- BAD (BCL2 associated agonist of cell death)
- CAST (calpastatin)
- CFD (complement factor D)
- CHAD (chondroadherin)
- CRK (CRK proto-oncogene, adaptor protein)
- FANCC (FA complementation group C)
- GSN (gelsolin)
- NTF3 (neurotrophin 3)
- PTEN (phosphatase and tensin homolog)
- SAT2 (spermidine/spermine N1-acetyltransferase family member 2)
- TPR (translocated promoter region, nuclear basket protein)
